Organism: Homo sapiens
Source: ChEA3 tissue library, cervix
Content: genes co-expressed with the factor in samples of this tissue

Co-expressed genes (300):
RP11-638L3.4, DNAJB5P1, RNF5P1, HABP2, CT45A9, RP11-788M5.3, MYADML, CT45A8, KRT18P36, OR2A2, BCLAF1P2, ATP5MC2P4, HMGN1P16, GAPDHP68, RPSAP6, RP1-203P18.1, FOXJ1, CBX3P9, PDILT, HMGB3P24, TRIM67, RP11-1021N1.1, IRX2, HTATSF1P1, RP11-350G24.2,
RP11-820K3.2, ZNF385D, RP11-475E11.9, RP5-928E24.4, MTX1LP, GNRHR2P1, AC091493.1, SIX3, CTD-2062F14.2, ADRB1, RPL7AP66, CD3G, ASPRV1, F8A2, PAK5, RPS3AP46, RPS2P45, GLDN, AC005086.2, GLRA1, LRRC4C, GCM1, GRIA4, MYO3B, SLC26A4,
GNG3, AC008686.1, TBR1, CTD-2521M24.13, LLNLF-187D8.1, TPI1P1, PPIL6, CELF5, SERAC1, SPATA4, ZNF792, AC083899.1, OPRK1, USF1, ABC13-48559800H2.1, ADAM5, USP27X, ITGAD, SHROOM1, NIFKP4, ENPP1, GDF5, KLK2, DCLRE1C, ZNF66,
NUDT4B, NUDT4P2, KLHDC1, SLC25A48, ARHGAP44, CALHM1, CACNA1E, RP11-266L9.1, UBTFL11, GPM6B, RP11-325O24.5, DOK2, SYCE1L, KCNMB4, ANKRD13D, FKBP9P1, EMCN, CDKL1, ADAMTS18, SHANK1, IPO8P1, FBXL17, PAX5, MIGA1, RP11-29H23.5,
ELAVL3, CPEB1, RP4-569D19.5, ABC7-42418200C9.1, MIR9-1HG, BTBD7P1, NOVA1, IL1RAPL1, TCEANC, GPR35, NKX3-1, MED15P9, PSG2, RND2, ZNF333, RP11-717K11.2, ZNF284, ITPRIPL1, KLK7, KLHL30, MS4A10, POU2F3, AC002310.17, AMER3, RP11-362F19.2,
GNPTAB, CCL26, PPARA, MS4A4E, ICA1L, PPIAL4G, CACNA1D, KCNT1, AFMID, HNF1B, SLC22A2, PMF1-BGLAP, ZNF286B, FAM234B, MEMO1, CTD-2165H16.3, RP11-154D6.2, LRRC19, NOVA2, FAM124A, RP11-483G21.3, HMGN1P14, CDH7, LYPD4, DPP6,
PDE11A, AC013470.6, LRRC37A, LMO3, FAM76A, FOXB1, RAB12, NEUROD1, ZNF483, ANKS4B, CTD-3105H18.18, CT55, AC074141.3, SYCP3, GPLD1, PIGX, RHD, AC000367.1, AC004386.4, ZSWIM1, BAG4, RND1, DPF3, STK31, RP11-288C17.1,
FAM110D, RIPPLY3, KBTBD7, RP11-349N19.2, RP1-34L19.1, SARDH, MUC17, TSPOAP1, DAPL1, PRR15L, MOGAT3, POPDC2, CDH4, CEBPZOS, SRGAP2B, RIMKLBP1, KB-1980E6.2, ASGR1, CACNA1A, RP11-24B13.2, BROX, CNGB1, SLC35G5, ZC2HC1C, CTC1,
RP5-994D16.11, FOXP2, U2AF1L4, ZSCAN4, DAW1, ZNF514, DNAH2, FAM27E3, LIN52, SLC36A3, SPMIP5, ATP8A2, RP11-451G4.2, KLHL34, RP11-345J4.3, MAST3, GBP1P1, C9orf78, SFI1, SCUBE1, ODAD3, CCNDBP1, WBP2NL, CELF4, FAM149A,
MSX1, SHOX, RNF122, SH3GL3, ZNF570, CNDP1, TNNC1, METTL16, SLC60A2P1, EMX2, FGF8, NTNG2, ADCY9, CH507-9B2.1, CFAP157, ZBTB20, ZNF688, ZNF578, BTN3A2, RP11-628J14.1, RP11-484L7.1, HNF4A, DOK7, CNR2, SUMO4,
PCNX2, PPM1N, VAMP2, SCRG1, DHRS1, OR8B7P, SLITRK4, TIPE1, MIXL1, TRIM72, MDGA2, CCNC, TTLL5, COMP, CDC42SE1, ERBB3, ANK3, SLC25A42, TLK1, RBM43, SLC15A1, TFAP4, SLC18A1, CRPPA, TRPM8,
DCAKD, FILIP1, GSDMA, GSG1L, TLCD2, SAMD12, RNASEH1, EIF4BP7, SLC41A2, RBFOX3, PCDHGB6, AC006509.7, PRCP, ALG14, ELOVL6, NEK5, AP1M1, BPNT1, SLC4A1, RBM20, ICAM2, RP11-354K4.1, EFR3B, IBA57, FAM184B

Transcription factor: ZNF683 (zinc finger protein 683)
